Gene set: regulation of dendrite development (GO:0050773)
Species: Caenorhabditis elegans
Database: WormEnrichr library GO Biological Process AutoRIF
Set type: genes linked to the term through PubMed papers that mention both

Genes (62):
- dma-1 (LRRCT domain-containing protein)
- mnm-2 (Zinc finger protein mnm-2)
- rab-10 (Ras-related protein Rab-10)
- unc-116 (Kinesin heavy chain)
- hif-1 (Hypoxia-inducible factor 1;PAS domain-containing protein)
- unc-73 (CRAL-TRIO domain-containing protein;DH domain-containing protein;Rho guanine nucleotide exchange factor 26;Triple functional domain protein)
- daf-2 (Insulin-like receptor subunit beta;Protein kinase domain-containing protein;receptor protein-tyrosine kinase)
- lin-23 (F-box domain-containing protein;F-box/WD repeat-containing protein lin-23)
- unc-25 (Glutamate decarboxylase;Glutamate decarboxylase 1)
- pha-2 (Homeobox protein HEX homolog pha-2)
- unc-101 (AP-1 complex subunit mu-1-I;MHD domain-containing protein)
- egl-44 (TEA domain-containing protein;Transcription enhancer factor-like protein egl-44)
- F15E6.3 (Glycine-rich cell wall structural protein)
- sam-10 (Single-stranded DNA-binding protein homolog sam-10)
- cbp-1 (Protein cbp-1)
- dsh-1 (DiSHevelled related)
- hst-3.2 (Sulfotransferase domain-containing protein)
- plr-1 (putative E3 ubiquitin-protein ligase plr-1)
- hlh-17 (Helix-loop-helix protein 17)
- vab-3 (Paired box protein 6 homolog)
- ced-10 (Ras-related protein ced-10)
- ptr-10 (SSD domain-containing protein)
- sup-26 (RRM domain-containing protein)
- unc-53 (Adapter protein unc-53;Calponin-homology (CH) domain-containing protein)
- mls-2 (Homeobox protein mls-2)
- unc-6 (Netrin unc-6)
- madd-2 (E3 ubiquitin-protein ligase TRIM9)
- nab-1 (Neurabin-1)
- unc-5 (Netrin receptor unc-5)
- lim-6 (LIM/homeobox protein lim-6)
- hpo-30 (Clc-like protein)
- lin-44 (Abnormal cell lineage protein 44)
- mbr-1 (Mblk-1-related factor 1)
- nlg-1 (Carboxylesterase type B domain-containing protein;Neuroligin-1)
- unc-86 (Transcription factor unc-86)
- unc-34 (VASP tetramerization domain-containing protein;VASP_tetra domain-containing protein;WH1 domain-containing protein)
- prkl-1 (LIM zinc-binding domain-containing protein)
- ceh-22 (Homeobox domain-containing protein;Homeobox protein ceh-22)
- ina-1 (Integrin alpha ina-1)
- mig-1 (Frizzled-4)
- unc-3 (Transcription factor unc-3)
- sax-1 (Serine/threonine-protein kinase sax-1)
- egl-20 (Protein Wnt)
- vang-1 (Vang-like protein)
- prk-2 (Serine/threonine-protein kinase prk-2)
- sdn-1 (Syndecan;putative syndecan)
- pha-4 (Defective pharyngeal development protein 4)
- vab-1 (Ephrin receptor 1)
- unc-33 (Amidohydrolase-related domain-containing protein;Protein unc-33)
- lig-4 (DNA ligase IV)
- pkc-1 (Protein kinase C;Protein kinase C-like 1B)
- dpy-18 (Prolyl 4-hydroxylase subunit alpha-1)
- daf-16 (Forkhead box protein O)
- egl-1 (Programmed cell death activator egl-1)
- hst-3.1 (Sulfotransferase domain-containing protein)
- max-2 (Serine/threonine-protein kinase max-2;non-specific serine/threonine protein kinase)
- unc-40 (Netrin receptor unc-40)
- mec-3 (Mechanosensory protein 3)
- lin-17 (Frizzled-4)
- egl-46 (Transcription factor egl-46)
- tph-1 (Biopterin-dependent aromatic amino acid hydroxylase family profile domain-containing protein)
- ppk-1 (PIPK domain-containing protein)
